Cell type: T cell, Large Intestine, Colorectal Cancer
Species: Homo sapiens
Database: CellMarker 2.0
Cell Ontology: CL:0000084
Papers: Targeting T regulatory cells: Their role in colorectal carcinoma progression and current clinical trials. Pharmacological research 2022 (PMID 35358681)
Tissue: Large Intestine
Condition: Colorectal Cancer

Marker genes (3):
- CD3: review (PMID 35358681)
- CD45RO: review (PMID 35358681)
- IL7R (interleukin 7 receptor): reported as CD127; review (PMID 35358681)
